KCNK12 (Homo sapiens): relations recorded in curated interaction databases

KCNK12 interacts with AXIN2 (IntAct/BioGRID) [PMID 24412244].